Structure: whole organism (part 8 of 26)
Species: Danio rerio
Database: Alliance of Genome Resources curated wild-type expression
Description: Anatomical structure that is an individual member of Danio rerio.
Identifier: ZFA:0001094
Synonyms: multi-cellular organism
Parent terms: is a anatomical structure
Child terms with annotated genes: male organism (1486); female organism (1711); compound organ (8916); embryonic structure (3546); organism subdivision (6641); anatomical system (9646); portion of organism substance (351); cell (3033)
Aspect: zebrafish anatomy
Further genes annotated only to more specific terms: 4514

Genes expressed here, continued:
- cdc23: (Zygote:1-cell, RNA in situ); (Blastula:30%-epiboly, RNA in situ); 32 more
- cacna2d2a: (Blastula:Oblong, RT-PCR) PMID:32574800; (Blastula:128-cell, RT-PCR) PMID:32574800; 6 more
- brip1: (Gastrula:Bud, RNA in situ) PMID:19101574; (Cleavage:4-cell, RT-PCR) PMID:19101574; 44 more
- cpt1ab (carnitine palmitoyltransferase 1Ab (liver)): (Blastula:512-cell, RNA in situ) PMID:41307307; (Zygote:1-cell, RNA in situ) PMID:41307307
- samm50l (sorting and assembly machinery component 50 homolog, like): (Blastula:1k-cell, RNA in situ); (Blastula:256-cell, RNA in situ); 32 more
- slc34a2b: (Gastrula:Bud, RT-PCR) PMID:18413783; (Gastrula:90%-epiboly, RT-PCR) PMID:18413783; 23 more
- gosr1 (golgi SNAP receptor complex member 1): (Cleavage:4-cell, RNA in situ); (Blastula:128-cell, RNA in situ); 32 more
- prkar1ab: (Blastula:128-cell, RNA in situ); (Blastula:Sphere, RNA in situ); 32 more
- cd247l: (Larval:Day 6, RT-PCR) PMID:17719728
- gnl3l: (Segmentation:10-13 somites, RNA in situ); (Cleavage:16-cell, RNA in situ); 34 more
- chmp2a: (Larval:Day 4, RT-PCR) PMID:22046393
- med4: (Cleavage:64-cell, RNA in situ); (Pharyngula:Prim-5, RNA in situ); 32 more
- lin9: (Blastula:Oblong, RT-PCR) PMID:19278998; (Blastula:Sphere, RT-PCR) PMID:19278998; 28 more
- rxylt1: (Gastrula:Shield, RT-PCR) PMID:27130732; (Larval:Protruding-mouth, RT-PCR) PMID:27130732; 5 more
- rp2: (Larval:Day 5, RT-PCR) PMID:21282572; (Blastula:Dome, RT-PCR) PMID:21282572; 93 more
- paics (phosphoribosylaminoimidazole carboxylase, phosphoribosylaminoimidazole succinocarboxamide synthetase): (Pharyngula:Prim-5, RT-PCR) PMID:19570845; (Larval:Protruding-mouth, RT-PCR) PMID:19570845; 2 more
- parp3: (Hatching:Long-pec, western) PMID:21264220; (Pharyngula:Prim-25, western) PMID:21264220; 3 more
- nr2f1a: (Gastrula:75%-epiboly, RT-PCR) PMID:24422634; (Segmentation:1-4 somites, RT-PCR) PMID:30721228; 1 more
- pld1a (phospholipase D1a): (Cleavage:64-cell, RT-PCR) PMID:19389349; (Gastrula:Shield, RT-PCR) PMID:19389349; 27 more
- dnm1l: (Hatching:Long-pec, RT-PCR) PMID:40244302; (Hatching:Long-pec, RT-PCR) PMID:23516612; 10 more
- ogg1: (Blastula:High, RT-PCR) PMID:24075420; (Larval:Day 6, RT-PCR) PMID:24075420; 38 more
- chd8: (Cleavage:2-cell, RNA in situ) PMID:24998929; (Pharyngula:Prim-5, RT-PCR) PMID:29079199; 5 more
- slc25a17l: (Segmentation:1-4 somites, RNA in situ) PMID:31187491; (Cleavage:64-cell, RNA in situ) PMID:31187491
- snord118b.3: (Larval:Protruding-mouth, RT-PCR) PMID:32359472; (Larval:Day 4, RT-PCR) PMID:32359472
- elovl1b: (Segmentation:5-9 somites, RNA in situ) PMID:27078170
- sacs (sacsin molecular chaperone): (Larval:Day 5, RT-PCR) PMID:34445111
- zfpl1: (Blastula:High, RT-PCR) PMID:22210625; (Hatching:Pec-fin, RT-PCR) PMID:22210625; 31 more
- slit1a: (Pharyngula:Prim-5, RNA in situ) PMID:19605629
- tubb4bb: (Segmentation:1-4 somites, RNA in situ); (Cleavage:2-cell, RNA in situ); 34 more
- col9a1a: (Larval:Day 5, RT-PCR) PMID:36444384; (Larval:Day 5, RT-PCR) PMID:31471293
- zgc:113407 (zgc:113407): (Blastula:512-cell, RNA in situ); (Zygote:1-cell, RNA in situ); 32 more
- twist2: (Hatching:Long-pec, RT-PCR) PMID:33272268; (Hatching:Long-pec, RT-PCR) PMID:19565261; 25 more
- casp22: (Larval:Protruding-mouth, RT-PCR) PMID:29791492; (Pharyngula:Prim-5, RT-PCR) PMID:29791492; 2 more
- dnmt1: (Blastula:Sphere, western) PMID:17289917; (Gastrula:Germ-ring, western) PMID:17289917; 53 more
- elf2b: (Cleavage:16-cell, RNA in situ); (Gastrula:Germ-ring, RNA in situ); 32 more
- a1cf: (Adult, RT-PCR) PMID:16631158
- pcdh17: (Cleavage:64-cell, RT-PCR) PMID:19616130; (Blastula:1k-cell, RT-PCR) PMID:19616130; 38 more
- phyhd1: (Pharyngula:High-pec, RNA in situ); (Hatching:Pec-fin, RNA in situ); 32 more
- hacl1: (Adult, RT-PCR) PMID:35616930
- trpm7: (Adult, RT-PCR) PMID:23943873
- cdkl1: (Segmentation:5-9 somites, RT-PCR) PMID:21747697; (Cleavage:64-cell, RT-PCR) PMID:21747697; 7 more
- gcn1: (Gastrula:Bud, RNA in situ); (Blastula:256-cell, RNA in situ); 32 more
- fdx1: (Cleavage:8-cell, RT-PCR) PMID:26650568; (Gastrula:50%-epiboly, RT-PCR) PMID:26650568; 69 more
- casp9: (Blastula:30%-epiboly, RT-PCR) PMID:29791492; (Cleavage:32-cell, RT-PCR) PMID:29791492; 34 more
- popdc2: (Pharyngula:Prim-5, RT-PCR) PMID:22290329; (Pharyngula:High-pec, RT-PCR) PMID:22290329; 22 more
- smap1: (Cleavage:16-cell, RNA in situ); (Segmentation:26+ somites, RNA in situ); 32 more
- asb7: (Pharyngula:Prim-5, RNA in situ); (Blastula:30%-epiboly, RNA in situ); 32 more
- baz1a: (Gastrula:Germ-ring, RNA in situ); (Hatching:Pec-fin, RNA in situ); 32 more
- golim4b: (Adult, RT-PCR) PMID:17715297
- pax1b: (Blastula:Sphere, RT-PCR) PMID:24463529; (Gastrula:50%-epiboly, RT-PCR) PMID:24463529; 39 more
- mustn1b: (Segmentation:5-9 somites, RNA in situ) PMID:27565701
- taf3: (Pharyngula:Prim-5, RNA in situ) PMID:19777587; (Segmentation:10-13 somites, RT-PCR) PMID:19777587; 45 more
- aqp12: (Larval:Protruding-mouth, RT-PCR) PMID:26287615
- ppp1r14bb: (Pharyngula:Prim-25, RNA in situ); (Pharyngula:Prim-15, RNA in situ)
- iqce: (Segmentation:10-13 somites, RNA in situ) PMID:31549751; (Segmentation:20-25 somites, RNA in situ) PMID:31549751
- hsp70.1: (Larval:Day 6, RT-PCR) PMID:39956313; (Larval:Day 6, RT-PCR) PMID:41890904; 8 more
- ccna1: (Larval:Protruding-mouth, RT-PCR) PMID:36627765
- ttc14: (Pharyngula:Prim-15, RNA in situ); (Segmentation:14-19 somites, RNA in situ); 32 more
- ugt5a1: (Larval:Day 6, RT-PCR) PMID:24667232; (Adult, RT-PCR) PMID:24728488; 5 more
- cntrob: (Pharyngula:Prim-5, western) PMID:29440264
- ppme1: (Blastula:Sphere, RNA in situ); (Blastula:1k-cell, RNA in situ); 32 more
- ncoa1: (Pharyngula:Prim-5, RNA in situ); (Segmentation:26+ somites, RNA in situ); 21 more
- mir27a: (Segmentation:20-25 somites, RT-PCR) PMID:28625871; (Segmentation:26+ somites, RT-PCR) PMID:28625871; 11 more
- mir194a: (Adult, RT-PCR) PMID:27267425
- crb2a: (Pharyngula:Prim-15, western) PMID:17092952
- nfybb (nuclear transcription factor Y, beta b): (Segmentation:20-25 somites, RNA in situ); (Segmentation:5-9 somites, RT-PCR) PMID:19442608; 76 more
- dio1: (Segmentation:10-13 somites, RT-PCR) PMID:17418841; (Larval:Protruding-mouth, RT-PCR) PMID:30448381; 27 more
- gars1: (Segmentation:5-9 somites, RNA in situ); (Hatching:Long-pec, western) PMID:27008886; 42 more
- vipr2: (Cleavage:64-cell, RT-PCR) PMID:16888233; (Blastula:512-cell, RT-PCR) PMID:16888233; 27 more
- churc1: (Pharyngula:Prim-5, RT-PCR) PMID:17521969; (Gastrula:50%-epiboly, RT-PCR) PMID:17521969; 89 more
- adcyap1r1a: (Gastrula:Shield, RT-PCR) PMID:16888233; (Blastula:30%-epiboly, RT-PCR) PMID:16888233; 25 more
- srsf7b: (Gastrula:50%-epiboly, RNA in situ); (Blastula:1k-cell, RNA in situ); 32 more
- psmb9a: (Blastula:30%-epiboly, RNA in situ); (Larval:Day 5, RT-PCR) PMID:21319190; 37 more
- sdhc: (Larval:Day 5, RT-PCR) PMID:38508476
- rpgrb: (Segmentation:1-4 somites, RT-PCR) PMID:26431479; (Cleavage:8-cell, RT-PCR) PMID:19955120; 61 more
- aldh3a1: (Larval:Day 4, RT-PCR) PMID:32980661; (Hatching:Long-pec, RT-PCR) PMID:32980661; 3 more
- krt18b: (Juvenile:Days 30-44, RT-PCR) PMID:37239418
- cs: (Larval:Protruding-mouth, RT-PCR) PMID:26911965; (Larval:Days 7-13, western) PMID:39163131
- med10: (Cleavage:16-cell, RT-PCR) PMID:17208216; (Pharyngula:Prim-5, RT-PCR) PMID:17208216; 65 more
- myoc: (Larval:Protruding-mouth, RT-PCR) PMID:15533792; (Larval:Day 6, RT-PCR) PMID:33573230
- znf750: (Pharyngula:Prim-15, RNA in situ); (Blastula:Oblong, RNA in situ); 32 more
- dlx2a: (Hatching:Long-pec, RNA in situ) PMID:38203559; (Gastrula:75%-epiboly, RNA in situ) PMID:31471293; 16 more
- mapk1: (Larval:Protruding-mouth, RT-PCR) PMID:16774848; (Blastula:256-cell, immunohistochemistry) PMID:18514184; 72 more
- luzp2 (leucine zipper protein 2): (Blastula:1k-cell, RNA in situ); (Pharyngula:Prim-5, RNA in situ); 32 more
- prdm5: (Cleavage:8-cell, RT-PCR) PMID:19169355; (Cleavage:4-cell, RNA in situ) PMID:19169355; 7 more
- sb:eu573: (Segmentation:5-9 somites, RNA in situ); (Segmentation:20-25 somites, RNA in situ); 32 more
- gtse1: (Larval:Protruding-mouth, RT-PCR) PMID:36775210
- gabrg2 (gamma-aminobutyric acid type A receptor subunit gamma2): (Larval:Days 7-13, RT-PCR) PMID:34083748; (Larval:Days 7-13, RT-PCR) PMID:31582559; 15 more
- pth2ra (parathyroid hormone 2 receptor a): (Pharyngula:Prim-25, RT-PCR) PMID:21880859; (Hatching:Long-pec, RT-PCR) PMID:21880859; 27 more
- med11: (Pharyngula:Prim-5, RNA in situ) PMID:36001086
- ptp4a1: (Segmentation:20-25 somites, RNA in situ); (Pharyngula:Prim-15, RNA in situ); 37 more
- caprin2: (Pharyngula:Prim-5, RNA in situ) PMID:18762581
- apex1: (Cleavage:4-cell, RNA in situ); (Adult, western) PMID:16966376; 47 more
- xrcc4 (X-ray repair complementing 4): (Hatching:Long-pec, RT-PCR) PMID:30955321; (Zygote:1-cell, RT-PCR) PMID:30791195; 3 more
- si:dkey-7j14.6: (Pharyngula:Prim-15, RT-PCR) PMID:30174136
- icmt: (Blastula:128-cell, RNA in situ); (Hatching:Long-pec, RNA in situ); 32 more
- rsrc2: (Hatching:Pec-fin, RNA in situ); (Pharyngula:Prim-25, RNA in situ); 32 more
- gjc4b: (Cleavage:4-cell, RNA in situ); (Segmentation:10-13 somites, RNA in situ); 32 more
- nfatc4 (nuclear factor of activated T cells 4): (Larval:Protruding-mouth, RT-PCR) PMID:23482488; (Hatching:Long-pec, RT-PCR) PMID:23482488; 1 more
- usb1: (Gastrula:Shield, RT-PCR) PMID:25849198; (Blastula:256-cell, RNA in situ); 86 more
- adgrl2a: (Larval:Day 4, RT-PCR) PMID:25715737; (Larval:Days 14-20, RT-PCR) PMID:25715737; 37 more
- casc3: (Blastula:256-cell, RNA in situ); (Blastula:512-cell, RNA in situ); 32 more
- dab1a: (Pharyngula:Prim-5, western) PMID:40798876; (Blastula:Sphere, RT-PCR) PMID:19931637; 38 more
- psmd10: (Gastrula:50%-epiboly, RNA in situ); (Blastula:128-cell, RNA in situ); 32 more
- ubl7a: (Segmentation:5-9 somites, RNA in situ); (Zygote:1-cell, RNA in situ); 32 more
- rcn3: (Adult, RT-PCR) PMID:33061816
- rnd3b: (Gastrula:Shield, RT-PCR) PMID:20811643; (Hatching:Long-pec, RT-PCR) PMID:20811643; 4 more
- etfa: (Segmentation:10-13 somites, RNA in situ); (Segmentation:5-9 somites, RNA in situ) PMID:23785301; 4 more
- trappc13: (Pharyngula:Prim-15, RNA in situ); (Segmentation:10-13 somites, RNA in situ); 6 more
- snapin: (Blastula:Oblong, RNA in situ); (Segmentation:1-4 somites, RNA in situ); 33 more
- tgfbr1a: (Hatching:Long-pec, RT-PCR) PMID:31711643; (Larval:Protruding-mouth, RT-PCR) PMID:30867839
- cep41: (Cleavage:16-cell, RNA in situ); (Segmentation:26+ somites, RNA in situ); 35 more
- mustn1a: (Segmentation:5-9 somites, RNA in situ) PMID:27565701; (Larval:Day 5, RT-PCR) PMID:37009414
- s1pr3a: (Pharyngula:Prim-5, RT-PCR) PMID:23229546; (Hatching:Pec-fin, RT-PCR) PMID:23229546; 9 more
- wwox: (Pharyngula:Prim-15, RT-PCR) PMID:25649963; (Blastula:Dome, RT-PCR) PMID:25649963; 29 more
- pkmb: (Larval:Day 4, RT-PCR) PMID:25609020; (Hatching:Long-pec, RT-PCR) PMID:23097043
- zc4h2: (Segmentation:14-19 somites, RNA in situ); (Gastrula:75%-epiboly, RNA in situ); 8 more
- nell2a: (Larval:Day 4, RT-PCR) PMID:35691514; (Larval:Day 5, RT-PCR) PMID:35691514; 3 more
- sb:eu1010: (Segmentation:10-13 somites, RNA in situ); (Segmentation:1-4 somites, RNA in situ); 32 more
- pycr1b: (Cleavage:64-cell, RNA in situ); (Blastula:512-cell, RNA in situ); 32 more
- yju2b: (Gastrula:Bud, RNA in situ); (Segmentation:1-4 somites, RNA in situ); 32 more
- mttp: (Larval:Protruding-mouth, RT-PCR) PMID:15614773; (Larval:Day 4, RT-PCR) PMID:20430021; 9 more
- nipal3: (Gastrula:Germ-ring, RNA in situ); (Gastrula:75%-epiboly, RNA in situ); 32 more
- chd2: (Pharyngula:Prim-5, RT-PCR) PMID:34083748; (Blastula:1k-cell, RNA in situ); 44 more
- myof: (Larval:Day 6, RT-PCR) PMID:37575969; (Hatching:Long-pec, RT-PCR) PMID:30516436
- gba1: (Larval:Days 7-13, protein function) PMID:31562193; (Pharyngula:High-pec, RT-PCR) PMID:26376862; 17 more
- tulp3: (Hatching:Long-pec, RT-PCR) PMID:40940409; (Hatching:Long-pec, RT-PCR) PMID:35397207; 7 more
- hoxc10a: (Segmentation:10-13 somites, RT-PCR) PMID:35739109
- pkd2: (Hatching:Long-pec, RNA in situ) PMID:16943304; (Blastula:256-cell, RNA in situ) PMID:16216239; 41 more
- mbpa: (Zygote:1-cell, RT-PCR) PMID:30930855; (Pharyngula:Prim-5, RT-PCR) PMID:24989451; 26 more
- hnrnpk: (Segmentation:5-9 somites, RNA in situ); (Segmentation:14-19 somites, RNA in situ); 3 more
- rif1: (Hatching:Long-pec, RNA in situ); (Pharyngula:Prim-15, RNA in situ); 32 more
- bicc2: (Gastrula:Germ-ring, RT-PCR) PMID:20412683; (Blastula:High, RT-PCR) PMID:20412683; 31 more
- entpd2a.1: (Adult, RT-PCR) PMID:26769247; (Adult, RT-PCR) PMID:16806813; 1 more
- si:dkey-30c15.17: (Larval:Day 4, RT-PCR) PMID:33662568; (Larval:Day 5, RT-PCR) PMID:33662568; 4 more
- il4: (Adult, expression assay) PMID:31446160; (Juvenile:Days 30-44, RT-PCR) PMID:28365195; 5 more
- cd226: (Gastrula:75%-epiboly, RNA in situ); (Segmentation:5-9 somites, RNA in situ); 32 more
- zgc:110158: (Segmentation:20-25 somites, RNA in situ); (Blastula:128-cell, RNA in situ); 32 more
- eya1: (Pharyngula:Prim-5, RT-PCR) PMID:20956555; (Larval:Protruding-mouth, RT-PCR) PMID:18799547
- camk2b2: (Segmentation:5-9 somites, RNA in situ) PMID:19345202; (Blastula:512-cell, RNA in situ) PMID:19345202; 3 more
- fam168b: (Larval:Day 4, RT-PCR) PMID:32745624
- si:dkey-224e22.2: (Segmentation:26+ somites, RT-PCR) PMID:25139857
- vkorc1l1: (Hatching:Long-pec, RNA in situ); (Blastula:256-cell, RNA in situ); 71 more
- eevs: (Pharyngula:Prim-5, RT-PCR) PMID:25965179; (Hatching:Long-pec, RT-PCR) PMID:25965179; 4 more
- smad10a: (Segmentation:26+ somites, RNA in situ); (Pharyngula:High-pec, RNA in situ); 5 more
- mkrn1: (Pharyngula:Prim-15, RT-PCR) PMID:21172006; (Blastula:Oblong, RT-PCR) PMID:21172006; 32 more
- pcyt1ab: (Hatching:Pec-fin, RNA in situ); (Cleavage:16-cell, RNA in situ); 32 more
- asic1a: (Adult, RT-PCR) PMID:23943873
- agbl5: (Larval:Day 4, RT-PCR) PMID:24022483; (Larval:Day 5, RT-PCR) PMID:24022483; 31 more
- plk3: (Gastrula:Bud, RNA in situ) PMID:20625580; (Zygote:1-cell, RNA in situ) PMID:20625580; 1 more
- cnnm2b: (Segmentation:14-19 somites, RT-PCR) PMID:24699222; (Hatching:Pec-fin, RT-PCR) PMID:24699222; 18 more
- lin37: (Pharyngula:High-pec, RNA in situ); (Cleavage:2-cell, RNA in situ); 32 more
- fam13a: (Segmentation:14-19 somites, RNA in situ)
- htr5aa (5-hydroxytryptamine receptor 5Aa): (Gastrula:Germ-ring, RT-PCR) PMID:27703173; (Segmentation:5-9 somites, RT-PCR) PMID:27703173; 35 more
- cdk5: (Hatching:Pec-fin, RNA in situ); (Segmentation:1-4 somites, western) PMID:16911583; 97 more
- aldh2.2: (Larval:Protruding-mouth, RT-PCR) PMID:17312945; (Larval:Protruding-mouth, RT-PCR) PMID:31217350; 30 more
- ncapg: (Blastula:512-cell, RNA in situ) PMID:19586528
- hrh3: (Blastula:Dome, RT-PCR) PMID:17266939; (Gastrula:Germ-ring, RT-PCR) PMID:17266939; 27 more
- cul1a: (Gastrula:75%-epiboly, RNA in situ); (Cleavage:16-cell, RNA in situ); 32 more
- mir20b: (Pharyngula:Prim-5, RT-PCR) PMID:32050579; (Gastrula:Bud, RT-PCR) PMID:32050579; 2 more
- coa3a: (Blastula:512-cell, RNA in situ); (Cleavage:4-cell, RNA in situ); 32 more
- ckmb: (Hatching:Long-pec, RT-PCR) PMID:31644553
- fbxo5: (Gastrula:90%-epiboly, RNA in situ); (Segmentation:14-19 somites, RNA in situ); 14 more
- si:dkeyp-87d1.1 (si:dkeyp-87d1.1): (Hatching:Pec-fin, RNA in situ); (Gastrula:Germ-ring, RNA in situ); 32 more
- rps6: (Adult, RT-PCR) PMID:16631158; (Larval:Protruding-mouth, western) PMID:41783558
- ogna: (Gastrula:Germ-ring, RNA in situ); (Cleavage:16-cell, RNA in situ); 32 more
- ilrun: (Segmentation:20-25 somites, RNA in situ); (Gastrula:Shield, RNA in situ); 32 more
- dyrk3: (Blastula:256-cell, RT-PCR); (Gastrula:75%-epiboly, RT-PCR); 27 more
- gemin5: (Larval:Day 4, western) PMID:22496553; (Juvenile:Days 30-44, RT-PCR) PMID:32218991; 7 more
- kdm4aa: (Blastula:1k-cell, RT-PCR) PMID:41797481; (Pharyngula:Prim-5, RT-PCR) PMID:41797481; 4 more
- scrt2: (Pharyngula:Prim-5, RT-PCR) PMID:21252910; (Pharyngula:Prim-5, RT-PCR) PMID:21448584; 14 more
- pcdh10b: (Pharyngula:Prim-5, RT-PCR) PMID:29604249
- flnbb: (Larval:Protruding-mouth, RT-PCR) PMID:37686337
- dsg2l: (Hatching:Long-pec, RT-PCR) PMID:22235774; (Gastrula:75%-epiboly, RT-PCR) PMID:22235774; 16 more
- ddx3xa (DEAD-box helicase 3 X-linked a): (Hatching:Long-pec, RT-PCR) PMID:41393511; (Blastula:1k-cell, RT-PCR) PMID:41393511; 11 more
- c1qa: (Cleavage:8-cell, RT-PCR) PMID:20615881; (Blastula:1k-cell, RT-PCR) PMID:20615881; 39 more
- kctd6a: (Gastrula:Shield, RNA in situ); (Segmentation:20-25 somites, RNA in situ); 32 more
- cfh (complement factor H): (Larval:Protruding-mouth, RT-PCR) PMID:36948605; (Larval:Days 7-13, RT-PCR) PMID:36948605; 1 more
- mef2aa: (Pharyngula:Prim-15, RT-PCR) PMID:16107252; (Hatching:Long-pec, RT-PCR) PMID:24143132; 5 more
- mc2r (melanocortin 2 receptor): (Hatching:Long-pec, RT-PCR) PMID:18077507; (Pharyngula:Prim-25, RT-PCR) PMID:18077507; 7 more
- nlrc11 (NLR family, CARD domain containing 11): (Larval:Days 7-13, RT-PCR) PMID:29692779
- galcb: (Segmentation:10-13 somites, RT-PCR) PMID:24463171; (Pharyngula:Prim-5, RT-PCR) PMID:24463171; 34 more
- wbp4: (Blastula:512-cell, RNA in situ); (Pharyngula:Prim-15, RNA in situ); 32 more
- lhb: (Larval:Day 5, RT-PCR) PMID:16458879; (Larval:Protruding-mouth, RT-PCR) PMID:29635430; 18 more
- irx7: (Gastrula:Bud, western) PMID:19152797
- ucp2: (Larval:Day 6, RT-PCR) PMID:35269817; (Larval:Days 14-20, RT-PCR) PMID:26572131; 2 more
- stk16: (Gastrula:50%-epiboly, RNA in situ); (Gastrula:90%-epiboly, RNA in situ); 32 more
- grm8a: (Larval:Day 5, RT-PCR) PMID:35769333
- gnb4b: (Gastrula:75%-epiboly, RNA in situ) PMID:22096073; (Cleavage:8-cell, RNA in situ) PMID:22096073; 3 more
- fbxl3a: (Gastrula:50%-epiboly, RNA in situ); (Cleavage:64-cell, RNA in situ); 32 more
- cbx7a: (Blastula:30%-epiboly, RNA in situ); (Gastrula:Bud, RNA in situ); 44 more
- gstm.1: (Zygote:1-cell, RNA in situ) PMID:26990990; (Cleavage:64-cell, RNA in situ) PMID:26990990; 1 more
- add3a: (Segmentation:5-9 somites, RT-PCR) PMID:41589307; (Gastrula:75%-epiboly, RT-PCR) PMID:41589307; 6 more
- rap1aa (RAP1A, member of RAS oncogene family a): (Cleavage:64-cell, RT-PCR) PMID:31852685; (Segmentation:10-13 somites, RNA in situ) PMID:31006651; 46 more
- cse1l: (Blastula:High, RNA in situ) PMID:20933420; (Cleavage:2-cell, RNA in situ) PMID:20933420; 3 more
- phlda3: (Segmentation:20-25 somites, RT-PCR) PMID:19442542; (Segmentation:5-9 somites, RNA in situ) PMID:30188605; 3 more
- mgaa: (Segmentation:5-9 somites, RNA in situ); (Cleavage:4-cell, RNA in situ); 42 more
- ephb3a: (Segmentation:14-19 somites, cDNA clone) PMID:8149909; (Segmentation:26+ somites, cDNA clone) PMID:8149909; 14 more
- sdr16c5b: (Adult, RT-PCR) PMID:16631158
- anxa13: (Gastrula:50%-epiboly, RNA in situ); (Pharyngula:Prim-5, RNA in situ); 9 more
- rps27a: (Larval:Day 4, mass spec) PMID:18212345; (Larval:Protruding-mouth, mass spec) PMID:18212345; 1 more
- il4r.1: (Larval:Protruding-mouth, RT-PCR) PMID:17640376; (Blastula:Oblong, RNA in situ); 34 more
- plk1: (Zygote:1-cell, RNA in situ) PMID:20625580; (Gastrula:Shield, RNA in situ) PMID:20625580; 9 more
- rpl27a: (Cleavage:8-cell, RNA in situ); (Cleavage:32-cell, RNA in situ); 32 more
- brca2: (Cleavage:2-cell, RNA in situ) PMID:20974951; (Cleavage:2-cell, RNA in situ) PMID:19101574; 60 more
- ndst3: (Cleavage:2-cell, RNA in situ) PMID:25767878
- ift80: (Gastrula:Bud, RNA in situ); (Hatching:Long-pec, RNA in situ); 32 more
- ccne1: (Adult, RT-PCR) PMID:36292952; (Adult, RT-PCR) PMID:33377648; 7 more
- crygm2d18: (Juvenile:Days 30-44, RNA-seq) PMID:40649845
- aar2: (Gastrula:Bud, RNA in situ); (Segmentation:10-13 somites, RNA in situ); 32 more
- pgm2: (Larval:Days 7-13, RT-PCR) PMID:36202338
- aplp1: (Pharyngula:Prim-5, RT-PCR) PMID:38789273; (Pharyngula:Prim-5, RT-PCR) PMID:32576936
- dlg5a: (Juvenile:Days 30-44, RT-PCR) PMID:37239418
- gls2b: (Pharyngula:Prim-5, RT-PCR) PMID:30199544; (Larval:Day 4, RT-PCR) PMID:30199544; 2 more
- smn1 (survival of motor neuron 1, telomeric): (Larval:Day 5, RT-PCR) PMID:34302176; (Larval:Day 5, RT-PCR) PMID:32218991; 20 more
- supt4h1: (Blastula:30%-epiboly, RNA in situ); (Segmentation:5-9 somites, RNA in situ); 32 more
- stat3: (Cleavage:8-cell, RNA in situ) PMID:28222105; (Gastrula:Bud, RT-PCR) PMID:27274087; 62 more
- icam3: (Gastrula:Shield, RNA in situ) PMID:29777134; (Pharyngula:Prim-5, RT-PCR) PMID:29777134; 3 more
- ush2a: (Larval:Protruding-mouth, RT-PCR) PMID:33895329
- sb:cb48 (sb:cb48): (Gastrula:75%-epiboly, RNA in situ); (Gastrula:Germ-ring, RNA in situ); 7 more
- ufc1: (Cleavage:4-cell, RNA in situ); (Cleavage:8-cell, RNA in situ); 32 more
- mt-tr: (Pharyngula:Prim-5, expression assay) PMID:29486245
- snap29: (Larval:Day 4, RT-PCR) PMID:21816950; (Hatching:Long-pec, RNA in situ) PMID:30718891; 10 more
- msh6: (Segmentation:26+ somites, RT-PCR) PMID:12945748; (Segmentation:10-13 somites, northern) PMID:12945748; 30 more
- zgc:113149: (Cleavage:64-cell, RNA in situ); (Gastrula:75%-epiboly, RNA in situ); 32 more
- zdhhc12b: (Gastrula:Bud, RT-PCR) PMID:26056731; (Gastrula:Shield, RT-PCR) PMID:27235108; 18 more
- zgc:198329: (Blastula:High, RNA in situ); (Cleavage:2-cell, RNA in situ); 32 more
- slc8a2b: (Zygote:1-cell, RT-PCR) PMID:17915033
- rbm20: (Larval:Day 5, RT-PCR) PMID:38429495
- ccnd1: (Pharyngula:Prim-5, RT-PCR) PMID:40473626; (Pharyngula:Prim-5, RT-PCR) PMID:37798301; 35 more
- dact3b: (Segmentation:14-19 somites, RT-PCR) PMID:25266145; (Segmentation:5-9 somites, RNA in situ) PMID:25266145; 3 more
- ints9: (Larval:Protruding-mouth, RT-PCR) PMID:30622326
- gcga: (Larval:Protruding-mouth, RT-PCR) PMID:26727958; (Adult, RT-PCR) PMID:26903647; 11 more
- tp53: (Segmentation:26+ somites, RNA in situ); (Segmentation:26+ somites, RNA in situ) PMID:17530925; 231 more
- steap3: (Larval:Protruding-mouth, RT-PCR) PMID:31806011
- tgfb3: (Gastrula:Shield, RT-PCR) PMID:15739231; (Blastula:High, RT-PCR) PMID:15739231; 21 more
- trpm2: (Adult, RT-PCR) PMID:23943873
- sgpp1b: (Gastrula:Shield, RT-PCR) PMID:23229546; (Hatching:Long-pec, RT-PCR) PMID:23229546; 38 more
- sh3gl1b (SH3-domain GRB2-like 1b): (Segmentation:5-9 somites, RNA in situ) PMID:18413315; (Cleavage:2-cell, RNA in situ) PMID:18413315; 2 more
- atf6b: (Larval:Day 5, RT-PCR) PMID:30232282
- bsx (brain specific homeobox): (Segmentation:14-19 somites, RT-PCR) PMID:22951640; (Segmentation:5-9 somites, RT-PCR) PMID:22951640
- ddx42: (Blastula:128-cell, RT-PCR) PMID:17490614; (Blastula:Sphere, RT-PCR) PMID:17490614
- htr2b: (Larval:Day 5, RT-PCR) PMID:26822114; (Larval:Protruding-mouth, RT-PCR) PMID:38477756
- mat2aa: (Segmentation:5-9 somites, RT-PCR) PMID:22480165; (Blastula:256-cell, RT-PCR) PMID:22480165; 35 more
- sulf2b: (Gastrula:75%-epiboly, RT-PCR) PMID:20981828; (Blastula:Sphere, RT-PCR) PMID:20981828; 5 more
- pja2: (Segmentation:5-9 somites, RNA in situ) PMID:28966725
- mt-nd6: (Adult, western) PMID:30137487; (Adult, western) PMID:30916346; 1 more
- atp6v0ca (ATPase H+ transporting V0 subunit ca): (Blastula:256-cell, RNA in situ) PMID:18356958; (Cleavage:64-cell, RT-PCR) PMID:23375000; 24 more
- creb3l2: (Larval:Protruding-mouth, RT-PCR) PMID:21729877; (Cleavage:4-cell, RT-PCR) PMID:21729877; 10 more
- per1a: (Hatching:Long-pec, RT-PCR) PMID:38184705; (Juvenile:Days 30-44, RT-PCR) PMID:38184705; 6 more
- fsip1: (Blastula:128-cell, RNA in situ); (Segmentation:20-25 somites, RNA in situ); 32 more
- pdcd11: (Gastrula:Shield, RNA in situ); (Gastrula:90%-epiboly, RNA in situ); 4 more
- cyp2k22: (Larval:Day 5, RT-PCR) PMID:26308493
- rxrga: (Larval:Days 14-20, RT-PCR) PMID:29448196; (Cleavage:2-cell, RT-PCR) PMID:17195188; 4 more
- snord118a: (Larval:Protruding-mouth, RT-PCR) PMID:32359472; (Pharyngula:Prim-5, RT-PCR) PMID:32359472; 2 more
- c3a.2: (Larval:Day 4, RT-PCR) PMID:24926798; (Larval:Day 4, RT-PCR) PMID:18657447; 49 more
- syk: (Blastula:1k-cell, expression assay) PMID:23234507; (Gastrula:Germ-ring, expression assay) PMID:23234507; 29 more
- gabrp: (Larval:Day 5, RNA-seq) PMID:40217412
- stard3: (Pharyngula:Prim-15, RNA in situ); (Pharyngula:Prim-25, RNA in situ); 5 more
- ppp1r3ca: (Blastula:Sphere, RNA in situ) PMID:23922899; (Blastula:30%-epiboly, RNA in situ) PMID:23922899
- haspin: (Larval:Protruding-mouth, RT-PCR) PMID:34299370; (Segmentation:5-9 somites, RT-PCR) PMID:34299370; 3 more
- chrna1: (Larval:Day 4, RT-PCR) PMID:20147321; (Larval:Day 4, RT-PCR) PMID:26585318; 26 more
- acvr1ba: (Cleavage:16-cell, RT-PCR) PMID:36149406; (Pharyngula:Prim-5, RT-PCR) PMID:36149406; 36 more
- chaf1b: (Gastrula:Bud, RNA in situ) PMID:18156805; (Cleavage:8-cell, RNA in situ) PMID:18156805
- vgll2b: (Juvenile:Days 30-44, RNA-seq) PMID:40649845
- adgre17: (Hatching:Long-pec, RT-PCR) PMID:25715737; (Hatching:Pec-fin, RT-PCR) PMID:25715737; 11 more
- epha2a: (Larval:Day 5, RT-PCR) PMID:38311285
- hsd17b2: (Segmentation:26+ somites, RT-PCR) PMID:17085046; (Gastrula:50%-epiboly, RT-PCR) PMID:17085046; 20 more
- znf423: (Pharyngula:Prim-5, RT-PCR) PMID:34943942
- gnat1: (Adult, western) PMID:35616930; (Larval:Protruding-mouth, RT-PCR) PMID:40429749
- cnn2: (Gastrula:Shield, RNA in situ)
- slc39a7: (Gastrula:50%-epiboly, RT-PCR) PMID:22912764; (Gastrula:50%-epiboly, RT-PCR) PMID:21596156; 73 more
- tbc1d16: (Pharyngula:High-pec, RNA in situ); (Blastula:Sphere, RNA in situ); 32 more
- dntt: (Larval:Day 6, RT-PCR) PMID:17701034; (Larval:Days 14-20, RT-PCR) PMID:17701034; 2 more
- gid8a: (Blastula:High, RT-PCR) PMID:28829046; (Blastula:Oblong, RNA in situ) PMID:28829046; 40 more
- kcnq5a: (Larval:Day 5, RT-PCR) PMID:21692188; (Hatching:Pec-fin, RT-PCR) PMID:21692188; 5 more
- mir9-6: (Segmentation:14-19 somites, expression assay) PMID:26673698; (Segmentation:26+ somites, expression assay) PMID:26673698; 3 more
- tek: (Gastrula:90%-epiboly, RT-PCR) PMID:22001438; (Pharyngula:Prim-5, RT-PCR) PMID:22001438; 35 more
- sagb: (Larval:Protruding-mouth, RT-PCR) PMID:40429749
- linc-nlrp12: (Hatching:Long-pec, RT-PCR) PMID:27716579; (Larval:Day 4, RT-PCR) PMID:27716579; 1 more
- cbln6: (Segmentation:10-13 somites, RT-PCR) PMID:21683091; (Segmentation:14-19 somites, RT-PCR) PMID:21683091; 8 more
- slc25a3b: (Pharyngula:Prim-15, RNA in situ); (Pharyngula:Prim-25, RNA in situ); 32 more
- unc5a: (Hatching:Long-pec, RT-PCR) PMID:23806443; (Pharyngula:Prim-25, RT-PCR) PMID:23806443; 2 more
- numb: (Gastrula:Germ-ring, RNA in situ) PMID:16493689; (Gastrula:50%-epiboly, RNA in situ) PMID:16493689; 38 more
- zdhhc3b: (Blastula:1k-cell, RT-PCR) PMID:27235108; (Blastula:512-cell, RT-PCR) PMID:27235108; 14 more
- ap4m1 (adaptor related protein complex 4 subunit mu 1): (Cleavage:8-cell, RNA in situ); (Pharyngula:Prim-5, RNA in situ); 32 more
- ndrg1b: (Larval:Protruding-mouth, RT-PCR) PMID:27811999; (Hatching:Pec-fin, RT-PCR) PMID:27811999; 4 more
- huwe1: (Cleavage:8-cell, RNA in situ); (Gastrula:75%-epiboly, RNA in situ); 34 more
- opn1mw3: (Segmentation:14-19 somites, RNA in situ); (Segmentation:10-13 somites, RNA in situ); 33 more
- ankk1: (Larval:Day 5, RT-PCR) PMID:35210987
- tufm: (Adult, western) PMID:30916346; (Adult, western) PMID:33836087
- ccl19b: (Pharyngula:Prim-25, RT-PCR) PMID:18482437; (Segmentation:14-19 somites, RT-PCR) PMID:18482437; 19 more
- bzw1a: (Pharyngula:Prim-5, RNA in situ); (Blastula:Oblong, RNA in situ) PMID:18356958; 46 more
- vax2: (Pharyngula:Prim-15, RT-PCR) PMID:21555593
- mir196d: (Gastrula:Bud, RT-PCR) PMID:21787766; (Pharyngula:Prim-5, RT-PCR) PMID:21787766; 1 more
- kng1 (kininogen 1): (Pharyngula:High-pec, RT-PCR) PMID:25043181; (Segmentation:20-25 somites, RT-PCR) PMID:25043181; 14 more
- taok2a: (Hatching:Long-pec, RT-PCR) PMID:22566537; (Blastula:1k-cell, RT-PCR) PMID:22566537; 23 more
- rnf180b (ring finger protein 180b): (Blastula:30%-epiboly, RT-PCR) PMID:23815890
- slc25a1a (solute carrier family 25 member 1a): (Hatching:Long-pec, RNA in situ); (Segmentation:1-4 somites, RNA in situ); 32 more
- serpinb1l4: (Cleavage:2-cell, RNA in situ); (Gastrula:50%-epiboly, RNA in situ); 32 more
- im:6891751: (Segmentation:14-19 somites, RNA in situ)
- ved: (Gastrula:50%-epiboly, RNA in situ) PMID:18246063; (Gastrula:90%-epiboly, RNA in situ) PMID:21967637; 5 more
- idh1: (Cleavage:4-cell, RNA in situ) PMID:24588364; (Pharyngula:Prim-5, RT-PCR) PMID:24588364; 9 more
- rbp4: (Gastrula:50%-epiboly, RT-PCR) PMID:17945029; (Gastrula:Germ-ring, RT-PCR) PMID:17945029; 27 more
- pknox1.1: (Pharyngula:Prim-5, RT-PCR) PMID:14711874; (Gastrula:Shield, RT-PCR) PMID:14711874; 28 more
- ranbp9: (Blastula:Sphere, RNA in situ) PMID:28359144; (Segmentation:5-9 somites, RNA in situ) PMID:28359144; 1 more
- zng1a: (Larval:Day 6, RT-PCR) PMID:35584702
- ptpa: (Pharyngula:High-pec, RNA in situ); (Zygote:1-cell, RNA in situ); 32 more
- kera: (Larval:Days 7-13, RT-PCR) PMID:37256609; (Larval:Protruding-mouth, western) PMID:17965408; 1 more
- lss: (Larval:Days 7-13, RT-PCR) PMID:29896183
- pthlhb: (Blastula:30%-epiboly, RT-PCR) PMID:22761277; (Segmentation:20-25 somites, RT-PCR) PMID:22761277; 33 more
- myo1f: (Segmentation:10-13 somites, RT-PCR)
- ppp3ca: (Larval:Day 5, RT-PCR) PMID:33986646
- igf2a: (Gastrula:Bud, RT-PCR) PMID:24929032; (Gastrula:Bud, RT-PCR) PMID:19759899; 184 more
- gadd45ba: (Pharyngula:High-pec, RT-PCR) PMID:39857604; (Larval:Protruding-mouth, RNA in situ) PMID:20850014; 4 more
- mir144: (Hatching:Pec-fin, RT-PCR) PMID:22921993; (Pharyngula:Prim-25, RT-PCR) PMID:22921993; 2 more
- rps27.1: (Segmentation:1-4 somites, RNA in situ); (Hatching:Pec-fin, RNA in situ); 32 more
- prl: (Larval:Days 21-29, RT-PCR) PMID:36995466; (Pharyngula:High-pec, RT-PCR) PMID:12606280; 11 more
- kpna4: (Blastula:Sphere, RT-PCR) PMID:17490614; (Blastula:128-cell, RT-PCR) PMID:17490614
- atp7a: (Hatching:Long-pec, western) PMID:18316734; (Hatching:Long-pec, western) PMID:19008952; 6 more
- gcdhb: (Cleavage:32-cell, RNA in situ); (Pharyngula:Prim-25, RNA in situ); 32 more
- dla (deltaA): (Pharyngula:Prim-15, RNA-seq) PMID:33230303; (Hatching:Long-pec, RT-PCR) PMID:25948585
- calr3a: (Larval:Day 5, RNA in situ) PMID:21488074
- sccpdha.1: (Gastrula:Bud, RNA in situ); (Gastrula:90%-epiboly, RNA in situ); 32 more
- ccn2b: (Segmentation:14-19 somites, RT-PCR) PMID:36458546; (Pharyngula:Prim-15, RT-PCR) PMID:36458546; 8 more
- ormdl3: (Zygote:1-cell, RNA in situ); (Hatching:Pec-fin, RNA in situ); 32 more
